phenylethylamine catabolic process
Rattus norvegicus, Gene Ontology annotations

The chemical reactions and pathways resulting in the breakdown of phenylethylamine, an amine with pharmacological properties similar to those of amphetamine, occurs naturally as a neurotransmitter in the brain, and is present in chocolate and oil of bitter almonds.

Identifier: GO:0019607
Synonyms: phenylethylamine breakdown; phenylethylamine catabolism; phenylethylamine degradation
Parent terms: is a biogenic amine catabolic process; is a phenylethylamine metabolic process; is a primary amino compound catabolic process
Aspect: biological process
Evidence codes: IBA biological aspect of ancestor; IDA direct assay

Genes annotated directly (2):
- Maob (monoamine oxidase B): involved in, IDA PMID:18539264; IBA
- Maoa (monoamine oxidase A): involved in, IBA
